# retinitis pigmentosa 97

Organism: Homo sapiens
Source: Alliance of Genome Resources disease annotations
Evidence codes: IAGP association of genotype and phenotype

A retinitis pigmentosa characterized by onset of night blindness and visual field defects in the first decade of life, with later onset of reduced visual acuity that has material basis in heterozygous mutation in the VWA8 gene on chromosome 13q14.

Associated genes (1):
- VWA8 (von Willebrand factor A domain containing 8): implicated, IAGP

Identifier: DOID:0061110
Synonyms: RP97
Parent terms: is a autosomal dominant disease; is a retinitis pigmentosa
